GO term: metalloaminopeptidase activity
Species: Candida dubliniensis CD36
Database: Gene Ontology annotations
Description: Catalysis of the hydrolysis of a single N-terminal amino acid residue from a polypeptide chain by a mechanism in which water acts as a nucleophile, one or two metal ions hold the water molecule in place, and charged amino acid side chains are ligands for the metal ions.
Identifier: GO:0070006
Parent terms: is a aminopeptidase activity; is a metalloexopeptidase activity
Aspect: molecular function
Evidence codes: IEA electronic annotation

Genes annotated directly: enables, IEA (4):
CD36_10150, CD36_32790, CD36_15330, CD36_83570
